Organism: Homo sapiens
Source: Harmonizome dataset NURSA Protein Complexes
Set type: protein complex
Association: protein-protein complex associations by identification of protein in complex recovered using IP-MS
Measurement: protein complex by immuno-precipitation followed by mass spectrometry

Genes (101):
- ACTG1 (actin gamma 1)
- ACTG2 (actin gamma 2, smooth muscle)
- AHCYL2 (adenosylhomocysteinase like 2)
- ANXA2 (annexin A2)
- ARHGEF2 (Rho/Rac guanine nucleotide exchange factor 2)
- BPIFB3 (BPI fold containing family B member 3)
- CAND1 (cullin associated and neddylation dissociated 1)
- CBLL1 (Cbl proto-oncogene like 1)
- CKAP5 (cytoskeleton associated protein 5)
- CLASP2 (cytoplasmic linker associated protein 2)
- CNOT1 (CCR4-NOT transcription complex subunit 1)
- CPSF6 (cleavage and polyadenylation specific factor 6)
- CPSF7 (cleavage and polyadenylation specific factor 7)
- CSE1L (chromosome segregation 1 like)
- DCAF11 (DDB1 and CUL4 associated factor 11)
- DIAPH3 (diaphanous related formin 3)
- ECT2L (epithelial cell transforming 2 like)
- EEF1A1 (eukaryotic translation elongation factor 1 alpha 1)
- EEF1A2 (eukaryotic translation elongation factor 1 alpha 2)
- EEF1B2 (eukaryotic translation elongation factor 1 beta 2)
- EIF4A3 (eukaryotic translation initiation factor 4A3)
- EIF4G1 (eukaryotic translation initiation factor 4 gamma 1)
- ENO1 (enolase 1)
- F3 (coagulation factor III, tissue factor)
- FASN (fatty acid synthase)
- FLNA (filamin A)
- FUBP1 (far upstream element binding protein 1)
- GAPDH (glyceraldehyde-3-phosphate dehydrogenase)
- GAPVD1 (GTPase activating protein and VPS9 domains 1)
- GCN1 (GCN1 activator of EIF2AK4)
- GLI2 (GLI family zinc finger 2)
- GTF2I (general transcription factor IIi)
- HCFC1 (host cell factor C1)
- HLTF (helicase like transcription factor)
- HNRNPUL1 (heterogeneous nuclear ribonucleoprotein U like 1)
- HSP90AA1 (heat shock protein 90 alpha family class A member 1)
- HSP90AB1 (heat shock protein 90 alpha family class B member 1)
- HSPA1B (heat shock protein family A (Hsp70) member 1B)
- HSPA2 (heat shock protein family A (Hsp70) member 2)
- HSPA5 (heat shock protein family A (Hsp70) member 5)
- HSPA6 (heat shock protein family A (Hsp70) member 6)
- HSPA8 (heat shock protein family A (Hsp70) member 8)
- HSPB1 (heat shock protein family B (small) member 1)
- IQGAP1 (IQ motif containing GTPase activating protein 1)
- KCTD3 (potassium channel tetramerization domain containing 3)
- KIF2C (kinesin family member 2C)
- KNSTRN (kinetochore localized astrin (SPAG5) binding protein)
- LDHA (lactate dehydrogenase A)
- LMNA (lamin A/C)
- LSR (lipolysis stimulated lipoprotein receptor)
- MAD1L1 (mitotic arrest deficient 1 like 1)
- MED15 (mediator complex subunit 15)
- MEF2A (myocyte enhancer factor 2A)
- MEF2C (myocyte enhancer factor 2C)
- MEF2D (myocyte enhancer factor 2D)
- MUC16 (mucin 16, cell surface associated)
- MYO1E (myosin IE)
- NACA (nascent polypeptide associated complex subunit alpha)
- NCAPD3 (non-SMC condensin II complex subunit D3)
- NEDD1 (NEDD1 gamma-tubulin ring complex targeting factor)
- NIBAN2 (niban apoptosis regulator 2)
- NME7 (NME/NM23 family member 7)
- NUMA1 (nuclear mitotic apparatus protein 1)
- NUP153 (nucleoporin 153)
- PABPC4 (poly(A) binding protein cytoplasmic 4)
- PARP1 (poly(ADP-ribose) polymerase 1)
- PCNA (proliferating cell nuclear antigen)
- PFKP (phosphofructokinase, platelet)
- PLOD2 (procollagen-lysine,2-oxoglutarate 5-dioxygenase 2)
- PSMC2 (proteasome 26S subunit, ATPase 2)
- PSMF1 (proteasome inhibitor subunit 1)
- PTPN18 (protein tyrosine phosphatase non-receptor type 18)
- RANGAP1 (Ran GTPase activating protein 1)
- RIF1 (replication timing regulatory factor 1)
- SCAF8 (SR-related CTD associated factor 8)
- SERPINC1 (serpin family C member 1)
- SHKBP1 (SH3KBP1 binding protein 1)
- SMARCC2 (SWI/SNF related BAF chromatin remodeling complex subunit C2)
- SNAP29 (synaptosome associated protein 29)
- SRPK1 (SRSF protein kinase 1)
- TFEB (transcription factor EB)
- TKT (transketolase)
- TRIM28 (tripartite motif containing 28)
- TRIP13 (thyroid hormone receptor interactor 13)
- TRPS1 (transcriptional repressor GATA binding 1)
- TTK (TTK protein kinase)
- TUBA1C (tubulin alpha 1c)
- TUBA3E (tubulin alpha 3e)
- TUBB (tubulin beta class I)
- TUBB2A (tubulin beta 2A class IIa)
- TUBB4B (tubulin beta 4B class IVb)
- TUBG1 (tubulin gamma 1)
- TUBG2 (tubulin gamma 2)
- TUBGCP2 (tubulin gamma complex component 2)
- TUBGCP3 (tubulin gamma complex component 3)
- UBA1 (ubiquitin like modifier activating enzyme 1)
- VIRMA (vir like m6A methyltransferase associated)
- WDR25 (WD repeat domain 25)
- WTAP (WT1 associated protein)
- XPO4 (exportin 4)
- ZBTB21 (zinc finger and BTB domain containing 21)

Set: BL2238 (KIAA1429)
